Structure: oocyte (part 1 of 2)
Species: Drosophila melanogaster
Database: Alliance of Genome Resources curated wild-type expression
Description: Female germline cell that develops from one of the 16 cyst cells (the presumptive oocyte) produced by a cystoblast. It matures in an egg chamber of the ovariole and will be released from the ovary as an egg.
Identifier: FBbt:00004886
Parent terms: is a female germline cell; part of egg chamber
Child terms with annotated genes: oocyte nucleus (1); pole plasm (140)

Genes expressed here (313):
- Irk3 (Inwardly rectifying potassium channel 3): (oogenesis, RNA in situ) PMID:16169954
- Pur-alpha: (oogenesis stage S9, immuno EM) PMID:22614836; (adult stage, immuno EM) PMID:22614836; 5 more
- dco: (oogenesis stage S8, immunohistochemistry) PMID:19223210; (oogenesis stage S4, immunohistochemistry) PMID:19223210; 6 more
- heph: (oogenesis stage S12, in situ reporter) PMID:19131435; (oogenesis stage S10A, immunohistochemistry) PMID:19131435; 31 more
- Tlk: (adult stage, immunohistochemistry) PMID:26510500; (oogenesis, immunohistochemistry) PMID:26510500; 2 more
- dany: (oogenesis stage S4, in situ reporter) PMID:27288507; (oogenesis stage S12B, in situ reporter) PMID:27288507; 21 more
- Dredd (Death related ced-3/Nedd2-like caspase): (adult stage, RNA in situ) PMID:9740659; (oogenesis stage S10, RNA in situ) PMID:9740659
- Plp: (oogenesis stage S5, immunohistochemistry) PMID:25142462
- lqfR: (oogenesis, immunohistochemistry) PMID:22043285
- Abl: (oogenesis, northern) PMID:2495849; (adult stage, northern) PMID:2495849
- Vha68-1: (oogenesis, immunohistochemistry) PMID:27412523; (adult stage, immunohistochemistry) PMID:27412523
- Rap1: (oogenesis, northern) PMID:2495849; (adult stage, northern) PMID:2495849
- CG10527: (adult stage, immunohistochemistry) PMID:20833126
- lwr: (oogenesis stage S8, RNA in situ) PMID:18755298; (oogenesis stage S9, RNA in situ) PMID:18755298; 8 more
- spir (spire): (oogenesis stage S6, immunohistochemistry) PMID:17923532; (oogenesis stage S10, immunohistochemistry) PMID:17923532; 4 more
- asun: (oogenesis stage S13, northern) PMID:9799434; (oogenesis stage S13C, northern) PMID:9799434; 11 more
- Ge-1: (oogenesis stage S10, immunohistochemistry) PMID:32007453; (oogenesis, immunohistochemistry) PMID:21655181
- XNP: (adult stage, immunohistochemistry) PMID:23408912; (oogenesis stage S10, immunohistochemistry) PMID:23408912
- Idgf2: (adult stage, transcript expression) PMID:9847235; (oogenesis, transcript expression) PMID:9847235
- RNaseZ: (oogenesis stage S13, RNA in situ) PMID:23867108
- Marf: (adult stage, RNA in situ) PMID:12128227; (oogenesis, RNA in situ) PMID:12128227
- ens: (oogenesis, immunohistochemistry) PMID:19081075; (oogenesis stage S10, RNA in situ) PMID:19081075; 2 more
- Galphai: (adult stage, RNA in situ) PMID:1782864; (oogenesis, RNA in situ) PMID:1782864
- didum: (oogenesis, northern) PMID:9839940; (adult stage, northern) PMID:9839940; 3 more
- Acp62F: (adult stage, western) PMID:15979005
- Sec61alpha: (oogenesis, in situ reporter) PMID:17327273; (adult stage, in situ reporter) PMID:17327273
- Ctps: (oogenesis, in situ reporter) PMID:25294943
- Vha16-1 (Vacuolar H[+] ATPase 16kD subunit 1): (adult stage, immunohistochemistry) PMID:27412523; (oogenesis, immunohistochemistry) PMID:27412523; 1 more
- retn: (adult stage, immunohistochemistry) PMID:10477301
- RanGAP: (adult stage, immunohistochemistry) PMID:22100918
- CycG: (adult stage, RNA in situ) PMID:22976300; (oogenesis, RNA in situ) PMID:22976300
- Gyc76C: (adult stage, northern) PMID:7759483; (oogenesis, northern) PMID:7759483
- LpR2: (oogenesis stage S9, immunohistochemistry) PMID:21347279; (oogenesis stage S11, immunohistochemistry) PMID:21347279; 4 more
- I-2 (Inhibitor-2): (oogenesis, immunohistochemistry) PMID:18689877
- Idgf3: (oogenesis, transcript expression) PMID:9847235; (adult stage, transcript expression) PMID:9847235
- Sema5c: (adult stage, northern) PMID:10704872; (oogenesis stage S10, northern) PMID:10704872
- mav: (oogenesis stage S10, RNA in situ) PMID:10906462; (adult stage, RNA in situ) PMID:10906462; 11 more
- klar: (oogenesis, immunohistochemistry) PMID:18820478
- aurB: (adult stage, northern) PMID:10231582; (oogenesis, northern) PMID:10231582
- Lasp: (oogenesis, immunohistochemistry) PMID:19036801
- D: (oogenesis stage S3, immunohistochemistry) PMID:16894603; (oogenesis stage S2, immunohistochemistry) PMID:16894603; 5 more
- orb2: (oogenesis stage S3, immunohistochemistry) PMID:21900268; (oogenesis stage S5, immunohistochemistry) PMID:21900268; 7 more
- Nup44A: (oogenesis, RNA in situ) PMID:21521741
- Art4: (oogenesis, immunohistochemistry) PMID:14705965; (adult stage, immunohistochemistry) PMID:14705965
- Khc: (oogenesis stage S10A, immunohistochemistry) PMID:12225672; (oogenesis stage S5, immunohistochemistry) PMID:22561189; 12 more
- stil: (adult stage, immunohistochemistry) PMID:10101125; (oogenesis stage S4, immunohistochemistry) PMID:10101125; 9 more
- yin: (oogenesis stage S13A, northern) PMID:9730971; (oogenesis stage S12A, western) PMID:9730971; 26 more
- cup: (oogenesis stage S8, immunohistochemistry) PMID:19101615; (oogenesis stage S6, immunohistochemistry) PMID:19101615; 8 more
- Spn28F: (adult stage, western) PMID:15979005
- scf: (oogenesis, immunohistochemistry) PMID:9774687; (adult stage, immunohistochemistry) PMID:9774687
- tsu: (adult stage, immunohistochemistry) PMID:17628520; (oogenesis, immunohistochemistry) PMID:17628520
- Myb: (adult stage, RNA in situ) PMID:8943042; (oogenesis, RNA in situ) PMID:8943042
- Galphaf: (adult stage, transcript expression) PMID:7683429; (oogenesis, transcript expression) PMID:7683429
- Fur1: (adult stage, RNA in situ) PMID:1545235; (oogenesis, RNA in situ) PMID:1545235
- grp: (adult stage, northern) PMID:9197245; (oogenesis, northern) PMID:9197245
- Fs(2)Ket: (oogenesis stage S11, immunohistochemistry) PMID:11102382; (oogenesis stage S12B, RNA in situ) PMID:11102382; 21 more
- Delta: (adult stage, immunohistochemistry) PMID:8462854; (oogenesis, immunohistochemistry) PMID:8462854
- apt: (oogenesis, immunohistochemistry) PMID:10021333; (adult stage, RNA in situ) PMID:10021333; 3 more
- plx: (oogenesis stage S14, RNA in situ) PMID:8654926; (oogenesis stage S13D, RNA in situ) PMID:8654926; 11 more
- Psn: (oogenesis, northern) PMID:9141085; (adult stage, northern) PMID:9141085
- Kdm5: (oogenesis, immunohistochemistry) PMID:27507044; (adult stage, immunohistochemistry) PMID:27507044
- Trf2: (oogenesis, immunohistochemistry) PMID:17015475
- p53: (oogenesis stage S10, northern) PMID:10778859; (oogenesis stage S10, RNA in situ) PMID:10778859; 2 more
- Scox: (oogenesis stage S12, RNA in situ) PMID:20388558; (oogenesis stage S9, RNA in situ) PMID:20388558; 6 more
- Uch: (adult stage, RNA in situ) PMID:7683284; (oogenesis, RNA in situ) PMID:7683284
- Inx2: (oogenesis, immunohistochemistry) PMID:27412523; (adult stage, immunohistochemistry) PMID:27412523
- Sec5: (oogenesis stage S3, immunohistochemistry) PMID:15728258; (oogenesis stage S4, immunohistochemistry) PMID:15728258
- Idgf1: (adult stage, transcript expression) PMID:9847235; (oogenesis, transcript expression) PMID:9847235
- lic: (oogenesis stage S11, RNA in situ) PMID:10364162; (oogenesis stage S12B, RNA in situ) PMID:10364162; 11 more
- stau (staufen): (adult stage, immunohistochemistry) PMID:26952981; (adult stage, immunohistochemistry) PMID:27017624; 16 more
- Rcc1: (oogenesis, immunohistochemistry) PMID:2022188; (adult stage, immunohistochemistry) PMID:2022188; 3 more
- Idgf4: (oogenesis, transcript expression) PMID:9847235; (adult stage, transcript expression) PMID:9847235
- Dlic: (oogenesis stage S9, immunohistochemistry) PMID:18799620; (oogenesis, immunohistochemistry) PMID:18799620
- tkv: (oogenesis stage S10, RNA in situ) PMID:23448685; (adult stage, RNA in situ) PMID:23448685; 2 more
- wb: (oogenesis, northern) PMID:10189378; (adult stage, northern) PMID:10189378
- Galphao (G protein alpha subunit o): (adult stage, RNA in situ) PMID:1782864; (oogenesis, RNA in situ) PMID:1782864
- egl: (oogenesis stage S10, immunohistochemistry) PMID:27017624; (adult stage, immunohistochemistry) PMID:27017624; 11 more
- Cad99C: (adult stage, immunohistochemistry) PMID:23637637; (oogenesis stage S8, immunohistochemistry) PMID:23637637
- shi: (adult stage, RNA in situ) PMID:1478960; (oogenesis, RNA in situ) PMID:1478960
- otu: (oogenesis, in situ reporter) PMID:1511891; (adult stage, in situ reporter) PMID:1511891; 4 more
- hts: (oogenesis stage S7, transcript expression) PMID:1340461; (oogenesis stage S12, immunohistochemistry) PMID:8913030; 44 more
- tub: (adult stage, RNA in situ) PMID:1899484; (oogenesis, RNA in situ) PMID:1899484
- BigH1: (adult stage, immunohistochemistry) PMID:24055651
- swa: (oogenesis stage S13, immunohistochemistry) PMID:10783235; (oogenesis stage S13B, western) PMID:7507030; 24 more
- yps: (adult stage, immunohistochemistry) PMID:11546740; (oogenesis stage S11, immunohistochemistry) PMID:10662770; 15 more
- osk: (oogenesis stage S13C, RNA in situ) PMID:2070416; (oogenesis stage S10B, RNA in situ) PMID:2070416; 39 more
- Aos1: (oogenesis stage S1, RNA in situ) PMID:18755298; (oogenesis stage S10, RNA in situ) PMID:18755298; 8 more
- papi: (oogenesis, immunohistochemistry) PMID:21447556
- wde: (oogenesis, immunohistochemistry) PMID:19750210
- Hem: (adult stage, northern) PMID:7643388; (oogenesis stage S10, northern) PMID:7643388
- bbg: (oogenesis, immunohistochemistry) PMID:16423565; (adult stage, immunohistochemistry) PMID:16423565
- Mat89Ba: (oogenesis stage S13D, northern) PMID:9799434; (oogenesis stage S12A, northern) PMID:9799434; 11 more
- grk: (oogenesis stage S10, RNA in situ) PMID:12225672; (oogenesis stage S10, RNA in situ) PMID:27017624; 86 more
- Diap1: (oogenesis stage S10, immunohistochemistry) PMID:15242648; (oogenesis stage S9, immunohistochemistry) PMID:15242648
- amos: (oogenesis, RNA in situ) PMID:10707973; (adult stage, RNA in situ) PMID:10707973
- Pu: (oogenesis stage S14, immunohistochemistry) PMID:7706401
- qua: (adult stage, immunohistochemistry) PMID:8044841; (oogenesis, immunohistochemistry) PMID:8044841; 2 more
- Parp1: (oogenesis stage S12, northern) PMID:9565614; (adult stage, northern) PMID:9565614; 1 more
- btz: (oogenesis stage S4, immunohistochemistry) PMID:11481346; (oogenesis stage S5, immunohistochemistry) PMID:11481346; 6 more
- capu: (oogenesis stage S8, northern) PMID:7590229; (oogenesis stage S5, northern) PMID:7590229; 4 more
- Pka-C1: (oogenesis, RNA in situ) PMID:7734392; (adult stage, RNA in situ) PMID:7734392
- oaf: (adult stage, RNA in situ) PMID:7768442; (adult stage, in situ reporter) PMID:7768442; 2 more
- Nup154: (oogenesis, immunohistochemistry) PMID:9732281; (adult stage, immunohistochemistry) PMID:9732281
- krz (kurtz): (oogenesis, northern) PMID:10880488; (adult stage, northern) PMID:10880488
- Fkbp12: (oogenesis stage S8, immunohistochemistry) PMID:20448642
- Cul1: (adult stage, immunohistochemistry) PMID:10952875; (oogenesis stage S12, immunohistochemistry) PMID:10952875; 14 more
- Lip3: (oogenesis stage S10, northern) PMID:9566193
- mtrm (matrimony): (oogenesis stage S4, immunohistochemistry) PMID:18052611; (oogenesis stage S11, immunohistochemistry) PMID:18052611; 10 more
- Lpin (Lipin): (oogenesis, immunohistochemistry) PMID:20977671
- psd: (adult stage, northern) PMID:3132408; (oogenesis stage S8, northern) PMID:3132408; 3 more
- lark: (adult stage, immunohistochemistry) PMID:10570470; (oogenesis, immunohistochemistry) PMID:10570470
- gus: (oogenesis stage S9, immunohistochemistry) PMID:12479811; (oogenesis stage S8, immunohistochemistry) PMID:12479811; 5 more
- hang: (oogenesis stage S10B, in situ reporter) PMID:12324946; (oogenesis stage S12, in situ reporter) PMID:12324946; 10 more
- Datp: (oogenesis, protein expression) PMID:2558922; (adult stage, protein expression) PMID:2558922
- fs(1)Ya: (adult stage, RNA in situ) PMID:2710101; (adult stage, western) PMID:10364432; 2 more
- TER94: (adult stage, western) PMID:9639875; (oogenesis, northern) PMID:10564274; 1 more
- Hira: (oogenesis, northern) PMID:9611274; (adult stage, northern) PMID:9611274
- me31B: (oogenesis, immunohistochemistry) PMID:11546740; (oogenesis, in situ reporter) PMID:20452345; 1 more
- pAbp: (oogenesis stage S4, in situ reporter) PMID:21782810; (oogenesis stage S8, in situ reporter) PMID:21782810; 7 more
- Eb1: (oogenesis stage S6, immunohistochemistry) PMID:22561189; (adult stage, immunohistochemistry) PMID:22561189; 7 more
- Hsp60C: (oogenesis stage S10B, RNA in situ) PMID:18386820; (oogenesis stage S10, immunohistochemistry) PMID:18386820; 12 more
- gdl: (adult stage, northern) PMID:2497054
- SERCA: (adult stage, RNA in situ) PMID:7575407
- grh: (oogenesis stage S6, RNA in situ) PMID:8543160
- atl: (oogenesis stage S9, immunohistochemistry) PMID:17030474
- MsrA (Methionine sulfoxide reductase A): (adult stage, RNA in situ) PMID:1295740; (oogenesis, RNA in situ) PMID:1295740
- ytr: (oogenesis stage S12A, RNA in situ) PMID:15302597; (oogenesis stage S13, RNA in situ) PMID:15302597; 11 more
- BthD: (oogenesis, immunohistochemistry) PMID:14612395
- rpk: (oogenesis stage S10, RNA in situ) PMID:9545267
- CycE: (oogenesis, immunohistochemistry) PMID:8843202; (adult stage, immunohistochemistry) PMID:8843202
- sqd: (oogenesis, immunohistochemistry) PMID:19100729
- mts: (adult stage, RNA in situ) PMID:1320961; (oogenesis, RNA in situ) PMID:1320961
- 14-3-3zeta (14-3-3zeta): (oogenesis, immunohistochemistry) PMID:8938125; (oogenesis, RNA in situ) PMID:8938125; 2 more
- vas (vasa): (oogenesis stage S13D, immunohistochemistry) PMID:12479811; (oogenesis stage S10, immunohistochemistry) PMID:12479811; 23 more
- ck: (oogenesis stage S12C, immunohistochemistry) PMID:25236597; (oogenesis stage S10, immunohistochemistry) PMID:25236597; 12 more
- Cad87A: (oogenesis stage S6, RNA in situ) PMID:18817893; (oogenesis stage S5, RNA in situ) PMID:18817893; 7 more
- fs(1)K10: (oogenesis stage S9, immunohistochemistry) PMID:12553295; (adult stage, immunohistochemistry) PMID:12553295; 2 more
- CG1631: (oogenesis stage S9, in situ reporter) PMID:12324946; (adult stage, in situ reporter) PMID:12324946; 2 more
- trr: (oogenesis stage S12C, RNA in situ) PMID:10354481; (oogenesis stage S14, RNA in situ) PMID:10354481; 11 more
- Mps1: (oogenesis, immunohistochemistry) PMID:17630834
- nanos: (oogenesis stage S5, RNA in situ) PMID:7515724; (oogenesis stage S9, in situ reporter) PMID:12867026; 9 more
- D2hgdh: (adult stage, in situ reporter) PMID:12324946; (oogenesis stage S10, in situ reporter) PMID:12324946
- Spn88Ea: (oogenesis, immunohistochemistry) PMID:18956323
- aub: (oogenesis stage S6, immunohistochemistry) PMID:25908854; (adult stage, immunohistochemistry) PMID:25908854; 5 more
- exu: (oogenesis stage S8, immunohistochemistry) PMID:1756733; (adult stage, transcript expression) PMID:1752438; 3 more
- Egfr: (oogenesis, northern) PMID:2443332
- baz: (adult stage, in situ reporter) PMID:30672465; (oogenesis stage S5, immunohistochemistry) PMID:12225669; 2 more
- nonA: (oogenesis, protein expression) PMID:2495915; (oogenesis, immunohistochemistry) PMID:1740687; 2 more
- Btk: (oogenesis, northern) PMID:3110602; (adult stage, northern) PMID:3110602
- VhaSFD: (oogenesis, in situ reporter); (adult stage, in situ reporter)
- Mettl3: (oogenesis, immunohistochemistry) PMID:21873203
- tor: (oogenesis stage S13C, RNA in situ) PMID:2927509; (oogenesis stage S11, RNA in situ) PMID:2927509; 10 more
- Prat: (oogenesis stage S10, RNA in situ) PMID:15611171
- Paics: (oogenesis, in situ reporter) PMID:25294943
- Stam: (oogenesis, northern) PMID:10231582; (oogenesis stage S8, immunohistochemistry) PMID:17664083; 5 more
- Gprk2: (oogenesis, immunohistochemistry) PMID:9217001; (adult stage, immunohistochemistry) PMID:9217001
- Gem3: (oogenesis, immunohistochemistry) PMID:20452345
- schlank: (oogenesis, RNA in situ) PMID:19834458; (oogenesis, immunohistochemistry) PMID:19834458
- Dis3: (oogenesis stage S14, RNA in situ) PMID:15704111
- cype: (oogenesis stage S10, RNA in situ) PMID:11514451; (adult stage, RNA in situ) PMID:11514451
- Ras64B: (adult stage, in situ reporter) PMID:8404533; (oogenesis, in situ reporter) PMID:8404533
- asl (asterless): (oogenesis stage S5, immunohistochemistry) PMID:25142462
- BicD: (oogenesis stage S10B, northern) PMID:2576013; (oogenesis stage S2, northern) PMID:2576013; 19 more
- sn: (adult stage, immunohistochemistry) PMID:8163553; (oogenesis stage S10, immunohistochemistry) PMID:8163553
- Socs44A: (oogenesis stage S13B, RNA in situ) PMID:15488148; (oogenesis stage S12B, RNA in situ) PMID:15488148; 13 more
- Rpt2: (oogenesis, immunohistochemistry) PMID:16410550
- Sumo: (oogenesis stage S2, RNA in situ) PMID:18755298; (oogenesis stage S9, RNA in situ) PMID:18755298; 8 more
- CLIP-190: (oogenesis stage S10, immunohistochemistry) PMID:22561189; (oogenesis stage S8, immunohistochemistry) PMID:22561189; 2 more
- put (punt): (oogenesis, northern) PMID:8415726; (adult stage, northern) PMID:8415726
- EndoB: (adult stage, RNA in situ) PMID:24401369; (adult stage, immunohistochemistry) PMID:24401369; 3 more
- Sry-delta: (oogenesis stage S13B, RNA in situ) PMID:2511050; (oogenesis stage S14, RNA in situ) PMID:2511050; 14 more
- Src64B: (oogenesis, northern) PMID:2495849; (adult stage, northern) PMID:2495849
- msps: (oogenesis stage S3, immunohistochemistry) PMID:15530399; (oogenesis stage S5, RNA in situ) PMID:15530399; 18 more
- yem: (oogenesis stage S14, northern) PMID:2439394; (oogenesis stage S5, RNA in situ) PMID:9431807; 65 more
- AGO1 (Argonaute-1): (oogenesis stage S7, in situ reporter) PMID:22445511; (adult stage, in situ reporter) PMID:22445511; 2 more
